# gliogenesis

Organism: Gallus gallus
Source: Gene Ontology annotations
Aspect: biological process
Evidence codes: IBA biological aspect of ancestor; IEA electronic annotation; ISS sequence or structural similarity

The process that results in the generation of glial cells. This includes the production of glial progenitors and their differentiation into mature glia.

Genes annotated directly (5):
- CDK6 (cyclin dependent kinase 6): involved in, IEA
- GCM1 (glial cells missing homolog 1): involved in, IBA
- GCM2 (glial cells missing homolog 2): involved in, IBA
- METTL14 (methyltransferase like 14): involved in, ISS
- NDUFS2 (NADH:ubiquinone oxidoreductase core subunit S2): involved in, IEA

Further genes annotated to more specific terms (72):
- ANO1 (anoctamin 1)
- EOMES (eomesodermin)
- CNTF (ciliary neurotrophic factor)
- VPS54 (VPS54 subunit of GARP complex)
- TGFB2 (transforming growth factor beta 2)
- SRGAP2 (SLIT-ROBO Rho GTPase activating protein 2)
- CLU (clusterin)
- TENM4 (teneurin transmembrane protein 4)
- CSF1R (colony stimulating factor 1 receptor)
- SUN1 (Sad1 and UNC84 domain containing 1)
- A0A8V0Z118
- MPP5 (membrane palmitoylated protein 5)
- EIF2B1 (eukaryotic translation initiation factor 2B subunit alpha)
- QKI (QKI, KH domain containing RNA binding)
- MYRF (myelin regulatory factor)
- SOX8 (SRY-box 8)
- RELN (reelin)
- HEXB (hexosaminidase subunit beta)
- DAB2IP (DAB2 interacting protein)
- A0A8V0XY91
- SOX11 (SRY-box 11)
- PTPRZ1 (protein tyrosine phosphatase, receptor type Z1)
- MAPK3 (mitogen-activated protein kinase 3)
- ADGRG1 (adhesion G protein-coupled receptor G1)
- COX16 (COX16, cytochrome c oxidase assembly homolog)
- CNTN1 (contactin 1)
- INFG (interferon gamma)
- MYOC (myocilin)
- ERBB3 (erb-b2 receptor tyrosine kinase 3)
- EIF2B2 (eukaryotic translation initiation factor 2B subunit beta)
- NFIB (nuclear factor I B)
- HRAS (HRas proto-oncogene, GTPase)
- GRB2 (growth factor receptor bound protein 2)
- SOX10 (SRY-box 10)
- DLL1 (delta like canonical Notch ligand 1)
- NTRK2 (neurotrophic receptor tyrosine kinase 2)
- EIF2B4 (eukaryotic translation initiation factor 2B subunit delta)
- MIOS (meiosis regulator for oocyte development)
- SIRT2 (sirtuin 2)
- OLIG2 (oligodendrocyte lineage transcription factor 2)
- CD9 (CD9 molecule)
- RAF1 (Raf-1 proto-oncogene, serine/threonine kinase)
- PLP1 (proteolipid protein 1)
- ADGRG6 (adhesion G protein-coupled receptor G6)
- NF2 (neurofibromin 2)
- EIF2B5 (eukaryotic translation initiation factor 2B subunit epsilon)
- SOX9 (SRY-box 9)
- CNTNAP1 (contactin associated protein 1)
- MMP24 (matrix metallopeptidase 24)
- CSPG5 (chondroitin sulfate proteoglycan 5)
- FGF10 (fibroblast growth factor 10)
- B4GALT6 (beta-1,4-galactosyltransferase 6)
- APP (amyloid beta precursor protein)
- A0A8V0YVX2
- C1QA (complement C1q A chain)
- ZMIZ1 (zinc finger MIZ-type containing 1)
- PRICKLE1 (prickle planar cell polarity protein 1)
- SHH (sonic hedgehog)
- ERBB2 (erb-b2 receptor tyrosine kinase 2)
- NR3C1 (nuclear receptor subfamily 3 group C member 1)
- EIF2B3 (eukaryotic translation initiation factor 2B subunit gamma)
- SUN2 (Sad1 and UNC84 domain containing 2)
- PSEN1 (presenilin 1)
- NDRG1 (N-myc downstream regulated 1)
- LAMB1 (laminin subunit beta 1)
- FA2H (fatty acid 2-hydroxylase)
- DTX1 (deltex E3 ubiquitin ligase 1)
- B4GALT5 (beta-1,4-galactosyltransferase 5)
- MAP2K1 (mitogen-activated protein kinase kinase 1)
- CDH2 (cadherin 2)
- CUL4B (cullin 4B)
- ARHGEF10 (Rho guanine nucleotide exchange factor 10)

Identifier: GO:0042063
Synonyms: glial cell generation
Parent terms: is a neurogenesis
Child terms with annotated genes: glial cell migration (11); glial cell differentiation (60); glial cell proliferation (5); glial cell growth (1); oligodendrocyte progenitor proliferation (1)
